Organism: Xenopus tropicalis
Source: Gene Ontology annotations
Aspect: biological process
Evidence codes: IEA electronic annotation

Genes annotated directly (2):
- snx12 (sorting nexin 12): acts upstream of or within, IEA
- snx3 (sorting nexin 3): acts upstream of or within, IEA

Further genes annotated to more specific terms (31):
adcy8, c2cd2l, chga, cnst, edem1, edem2, foxo1, gcg, gck, gip, golph3l, gripap1, LOC100498032, LOC101733670, lypla1, lyplal1, pofut3, pofut4, rfx3, rhbdf1, rhbdf2, sergef, sh3tc2, sstr5, svip,
syt7, tfap2b, tmem97, uqcc2, vamp4, zpr1

GO term: regulation of protein transport
Any process that modulates the frequency, rate or extent of the directed movement of a protein into, out of or within a cell, or between cells, by means of some agent such as a transporter or pore.
Identifier: GO:0051223
Parent terms: is a regulation of transport; is a regulation of establishment of protein localization
Regulates: regulates protein transport
Child terms with annotated genes: regulation of intracellular protein transport (3); regulation of Golgi to plasma membrane protein transport (4); regulation of protein secretion (20); positive regulation of protein transport (13); negative regulation of protein transport (8); regulation of lipoprotein transport (1); regulation of retrograde protein transport, ER to cytosol (3)
